Organism: Homo sapiens
Source: miEAA, NPInter mature

microRNAs (5):
- hsa-miR-149-3p
- hsa-miR-23b-3p
- hsa-miR-323a-3p
- hsa-miR-23a-3p
- hsa-miR-409-5p

microRNA set: TXN
